# regulation of CD8-positive, alpha-beta T cell activation

Organism: Rattus norvegicus
Source: Gene Ontology annotations
Aspect: biological process
Evidence codes: IEA electronic annotation; ISO sequence orthology

Any process that modulates the frequency, rate or extent of CD8-positive, alpha-beta T cell activation.

Genes annotated directly (1):
- Crtam (cytotoxic and regulatory T cell molecule): involved in, IEA; ISO

Further genes annotated to more specific terms (19):
Mapk8ip1, Xcl1, Zbtb7b, RT1-CE16, Cbfb, Cd274, Ptpn22, Irf1, RT1-A2, Lilrb4, Runx1, Vsir, Hfe, Slc4a2, Socs1, Dapl1, Sh3rf1, Nckap1l, Runx3

Identifier: GO:2001185
Parent terms: is a regulation of alpha-beta T cell activation
Regulates: regulates CD8-positive, alpha-beta T cell activation
Child terms with annotated genes: regulation of CD8-positive, alpha-beta T cell differentiation (8); regulation of CD8-positive, alpha-beta T cell proliferation (9); negative regulation of CD8-positive, alpha-beta T cell activation (7); positive regulation of CD8-positive, alpha-beta T cell activation (9)
